Organism: Gallus gallus
Source: miEAA, miRBase Seed family mature

microRNAs (1):
gga-miR-15b-3p

microRNA set: AAUCAUU
